GO term: positive regulation of protein localization to lysosome
Species: Canis lupus familiaris
Database: Gene Ontology annotations
Description: Any process that activates or increases the frequency, rate or extent of protein localization to lysosome.
Identifier: GO:0150032
Parent terms: is a regulation of protein localization to lysosome; is a positive regulation of protein localization
Regulates: positively regulates protein localization to lysosome
Aspect: biological process
Evidence codes: IEA electronic annotation

Genes annotated directly (2):
- GPR137B (G protein-coupled receptor 137B): involved in, IEA
- MEAK7 (MTOR associated protein, eak-7 homolog): involved in, IEA
